Organism: Caenorhabditis elegans
Source: Alliance of Genome Resources disease annotations
Evidence codes: IEA electronic annotation

Associated genes (1):
- mom-1 (Protein-serine O-palmitoleoyltransferase porcupine): implicated via orthology, IEA based on PORCN (Hsa), Porcn (Mmu)

Disease: focal dermal hypoplasia
A syndrome characterized at birth by streaks of very thin skin (dermal hypoplasia), cutis aplasia, and telangiectases, and has material basis in heterozygous mutation in the PORCN gene on chromosome Xp11.23.
Identifier: DOID:2120
Synonyms: DHOF; FDH; focal dermal hypoplasias; FODH; Goltz's syndrome; Goltz-Gorlin syndrome
Parent terms: is a X-linked dominant disease; is a dysostosis; is a ectodermal dysplasia
